GO term: argininosuccinate synthase activity
Species: Macaca mulatta
Database: Gene Ontology annotations
Description: Catalysis of the reaction: ATP + L-citrulline + L-aspartate = AMP + diphosphate + (N(omega)-L-arginino)succinate.
Identifier: GO:0004055
Parent terms: is a ligase activity, forming carbon-nitrogen bonds
Aspect: molecular function
Evidence codes: IBA biological aspect of ancestor; IEA electronic annotation

Genes annotated directly (3):
- A0A1D5Q0Q7: enables, IBA; IEA
- LOC702037 (argininosuccinate synthase): enables, IBA; IEA
- ASS1 (argininosuccinate synthase 1): enables, IEA; IBA
